Gene list: ASIC4
Species: Homo sapiens
Database: Harmonizome dataset Pathway Commons Protein-Protein Interactions
Description: acid sensing (proton gated) ion channel family member 4. This gene belongs to the superfamily of acid-sensing ion channels, which are proton-gated, amiloride-sensitive sodium channels. These channels have been implicated in synaptic transmission, pain perception as well as mechanoperception. This gene is predominantly expressed in the pituitary gland, and was considered a candidate for paroxysmal dystonic choreoathetosis (PDC), a movement disorder, however, no correlation was found between mutations in this gene and PDC. [provided by RefSeq, Feb 2012] (NCBI Entrez Gene Database, 55515)
Link: http://www.ncbi.nlm.nih.gov/gene/55515
Set type: interacting protein
Association: protein-protein associations from low-throughput or high-throughput protein-protein interaction data
Measurement: association by data aggregation

Genes (1):
- ZDHHC17 (zDHHC palmitoyltransferase 17)
